GO term: mRNA 5'-splice site recognition
Species: Candida albicans SC5314
Database: Gene Ontology annotations
Description: Recognition of the intron 5'-splice site by components of the assembling spliceosome.
Identifier: GO:0000395
Synonyms: nuclear mRNA 5' splice site recognition; nuclear mRNA 5'-splice site recognition
Parent terms: is a mRNA splice site recognition; part of mRNA cis splicing, via spliceosome
Child terms with annotated genes: alignment of 3' and 5' splice sites of mRNA (1)
Aspect: biological process
Evidence codes: IBA biological aspect of ancestor; ISO sequence orthology

Genes annotated directly (5):
- C2_04070C_A: acts upstream of or within, ISO PMID:17956975
- CR_00500C_A: acts upstream of or within, ISO PMID:17956975
- CR_03190C_A: acts upstream of or within, ISO PMID:17956975
- PRP39 (Prp39p): acts upstream of or within, ISO PMID:17956975 | involved in, IBA
- PRP42 (mRNA splicing protein): involved in, IBA
